GO term: ribonuclease T2 activity
Species: Saccharomyces cerevisiae S288C
Database: Gene Ontology annotations
Description: Catalysis of the reaction: a ribonucleotidyl-ribonucleotide-RNA + H2O = a 3'-end 3'-phospho-ribonucleotide-RNA + a 5'-end dephospho-ribonucleoside-RNA + H+. This reaction is a two-stage endonucleolytic cleavage to nucleoside 3'-phosphates and 3'-phosphooligonucleotides with 2',3'-cyclic phosphate intermediates.
Identifier: GO:0033897
Synonyms: acid ribonuclease activity; acid RNase activity; base-non-specific ribonuclease activity; Escherichia coli ribonuclease I' ribonuclease PP2 activity; non-base specific ribonuclease activity; nonbase-specific RNase activity
Parent terms: is a RNA endonuclease activity; is a phosphorus-oxygen lyase activity
Aspect: molecular function
Evidence codes: IEA electronic annotation

Genes annotated directly (1):
- RNY1 (ribonuclease T2): enables, IEA
